Gene list: Physical violence by partner or ex-partner as an adult 20523
Species: Homo sapiens
Database: Enrichr library UK Biobank GWAS v1
Set type: genes mapped to variants associated with a trait
Resource: https://www.ukbiobank.ac.uk/tag/gwas/

Genes (11):
QKI, ALG8, GRIK5, SP6, CRIPTO, TGIF2LX, FAM185A, NDFIP1, HERPUD2, CDH6, SLC10A2
